Organism: Homo sapiens
Source: Probes & Drugs

Targets (10):
- ADORA3 (adenosine A3 receptor): biochemical pActivity 4.82
- CCKBR (cholecystokinin B receptor): biochemical pActivity 4.6
- ERG11: inhibitor
- KCNH2 (potassium voltage-gated channel subfamily H member 2): biochemical pActivity 5.78
- MLNR (motilin receptor): biochemical pActivity 4.57
- NR1H4 (nuclear receptor subfamily 1 group H member 4): biochemical pActivity 4.86
- NR1I2 (nuclear receptor subfamily 1 group I member 2): biochemical pActivity 6.35; cellular pActivity 5.21
- OPRK1 (opioid receptor kappa 1): biochemical pActivity 6.03
- SLC6A3 (solute carrier family 6 member 3): biochemical pActivity 4.64
- TBXA2R (thromboxane A2 receptor): biochemical pActivity 4.52

Compound: FLUTRIMAZOLE
